Organism: Homo sapiens
Source: Alliance of Genome Resources disease annotations
Evidence codes: IAGP association of genotype and phenotype

Associated genes (1):
- COL9A1 (collagen type IX alpha 1 chain): implicated, IAGP

Disease: multiple epiphyseal dysplasia 6
A multiple epiphyseal dysplasia due to collagen 9 anomaly that has material basis in heterozygous mutation in the COL9A1 gene on chromosome 6p13.
Identifier: DOID:0070301
Synonyms: EDM6
Parent terms: is a autosomal dominant disease; is a multiple epiphyseal dysplasia due to collagen 9 anomaly
